# increased histone H3-K9 dimethylation at centromere outer repeat during vegetative growth

Organism: Schizosaccharomyces pombe
Source: PomBase single-locus phenotype annotations

A cellular process phenotype observed in the vegetative growth phase of the life cycle in which the dimethylation of lysine at position 9 of histone H3 in centromere outer repeat regions occurs to a greater extent than normal.

Genes whose perturbation gives this phenotype (11):
- eri1 (double-strand siRNA ribonuclease Eri1): eri1delta (deletion, Chromatin immunoprecipitation experiment) PMID:16797182
- mlo3 (RNA-binding protein Mlo3): mlo3delta (deletion, Chromatin immunoprecipitation experiment) PMID:30652128
- lsd2 (histone demethylase SWIRM2): lsd2-ao (amino_acid_mutation, Not assayed or wild type, Chromatin immunoprecipitation experiment) PMID:32295063
- clr4 (histone lysine H3-K9 methyltransferase (Suv39) Clr4): clr4-W31G (amino_acid_mutation, Not assayed or wild type, Chromatin immunoprecipitation experiment) PMID:28682306; clr4-W31G (amino_acid_mutation, Not assayed or wild type, Chromatin immunoprecipitation experiment) PMID:25831549
- epe1 (Jmjc domain-containing protein Epe1): epe1delta (deletion, Chromatin immunoprecipitation experiment) PMID:32295063; epe1delta (deletion, Chromatin immunoprecipitation experiment) PMID:30652128
- abo1 (ATPase histone chaperone Abo1): abo1delta (deletion, Chromatin immunoprecipitation experiment) PMID:32269268
- clr6 (class 1 histone deacetylase Clr6): clr6-1 (amino_acid_mutation, Not assayed or wild type, Chromatin immunoprecipitation experiment) PMID:17450151
- lnp1 (protein lunapark): lnp1+ (wild_type, Overexpression, Chromatin immunoprecipitation experiment) PMID:27334362
- alp13 (Clr6 histone deacetylase complex, chromodomain subunit Alp13/Eaf3): alp13delta (deletion, Chromatin immunoprecipitation experiment) PMID:17450151
- lsd1 (histone demethylase SWIRM1): lsd1-ao (amino_acid_mutation, Not assayed or wild type, Chromatin immunoprecipitation experiment) PMID:32295063
- msc1 (Swr1 complex histone demethylase subunit Msc1): msc1delta (deletion, reporter gene assay) PMID:19164572

Identifier: FYPO:0000887
Synonyms: increased histone H3 K9 dimethylation at centromere outer repeat during vegetative growth; increased histone H3-K9 dimethylation at centromere otr during vegetative growth; increased histone H3-K9 dimethylation at centromeric outer repeat region during vegetative growth; increased histone H3K9 dimethylation at centromere outer repeat during vegetative growth; increased histone H3K9me2 at centromere outer repeat during vegetative growth; increased histone lysine H3 K9 dimethylation at centromere outer repeat during vegetative growth
Parent terms: is a increased histone H3-K9 dimethylation at centromere during vegetative growth; is a abnormal histone H3-K9 dimethylation at centromere outer repeat during vegetative growth
